# Golgi to plasma membrane protein transport

Organism: Danio rerio
Source: FishEnrichr library Phenotype GeneRIF Predicted zscore
Set type: genes predicted for the term from their co-expression with genes already linked to it

Genes (76):
akt2, anxa4, aqp3a, canx, cav1, cavin1b, cd2ap, cd36, cdk4, cdo1, cers2b, cldnb, cobl, col12a1b, col18a1a, col1a1b, creb3l2, cxadr, cyp3a65, dio1, dyrk2, enc3, erbb2, erbb3a, erbb3b,
fabp1b.1, fabp2, foxo1a, furina, gfi1ab, gfpt1, grhl1, hsd17b4, ihha, itga6b, itgav, itgb3a, jag1b, jag2b, jupa, kdm6ba, kita, kitlga, klf6a, lrp5, lrrk2, lum, met, myh9a, myo1b,
myo1cb, myo1ea, net1, onecutl, optn, osbpl2b, pals1a, piezo1, pkp2, plxnb2a.1, prkar1aa, rab11a, rdh1, sdc2, slc26a2, slc2a2, slc34a2a, slco1d1, spint1a, st3gal7, tbx2b, tfap2c, tm4sf4, tm4sf5, tp63,
vclb
